Organism: Homo sapiens
Source: miEAA, GO Annotations indirect mature

microRNAs (1):
- hsa-miR-522-3p

microRNA set: leukotriene B4 metabolic process (GO:0036102)
